Organism: Homo sapiens
Source: Probes & Drugs

Targets (17):
- ABCC8 (ATP binding cassette subfamily C member 8): biochemical pActivity 5.06; cellular pActivity 4.52
- AMPC: biochemical pActivity 4.75
- ATP5F1A (ATP synthase F1 subunit alpha): inhibitor
- ATP5F1B (ATP synthase F1 subunit beta): inhibitor
- ATP5F1C (ATP synthase F1 subunit gamma): inhibitor
- ATP5F1D (ATP synthase F1 subunit delta): inhibitor
- ATP5F1E (ATP synthase F1 subunit epsilon): inhibitor
- ATP5PO (ATP synthase peripheral stalk subunit OSCP): inhibitor
- CYP1A2 (cytochrome P450 family 1 subfamily A member 2): biochemical pActivity 5.6
- CYP2D6 (cytochrome P450 family 2 subfamily D member 6 (gene/pseudogene)): biochemical pActivity 5.1
- CYP3A4 (cytochrome P450 family 3 subfamily A member 4): biochemical pActivity 4.8
- KCNJ11 (potassium inwardly rectifying channel subfamily J member 11): opener, inducer, agonist; biochemical pActivity 4.2; drug target
- KCNJ8 (potassium inwardly rectifying channel subfamily J member 8): agonist
- LMNA (lamin A/C): biochemical pActivity 6.8
- RORC (RAR related orphan receptor C): biochemical pActivity 4.9
- THRB (thyroid hormone receptor beta): biochemical pActivity 5.2
- TSHR (thyroid stimulating hormone receptor): biochemical pActivity 4.7

Compound: DIAZOXIDE
